PMC10526800__F3
Homo sapiens, Harmonizome dataset PFOCR Pathway Figure Associations 2024

Diverse Roles of Protein Palmitoylation in Cancer Progression, Immunity, Stemness, and Beyond (Pathway Figure Optical Character Recognition, )

Study: PMC10526800
Link: https://pfocr.wikipathways.org/figures/PMC10526800__F3.html
Set type: pathway
Association: protein-pathway associations extracted from figures in published literature
Measurement: association by literature curation

Genes (10):
- PTEN (phosphatase and tensin homolog)
- MTOR (mechanistic target of rapamycin kinase)
- CKAP4 (cytoskeleton associated protein 4)
- FLOT1 (flotillin 1)
- PCSK9 (proprotein convertase subtilisin/kexin type 9)
- IGF1R (insulin like growth factor 1 receptor)
- LRP5 (LDL receptor related protein 5)
- LRP6 (LDL receptor related protein 6)
- IGF1 (insulin like growth factor 1)
- DKK1 (dickkopf Wnt signaling pathway inhibitor 1)
